Organism: Xenopus tropicalis
Source: Gene Ontology annotations
Aspect: molecular function
Evidence codes: IBA biological aspect of ancestor; IEA electronic annotation; ISS sequence or structural similarity

Genes annotated directly (2):
- stt3a (STT3A, subunit of the oligosaccharyltransferase complex (catalytic)): enables, IEA; ISS; IBA
- stt3b (STT3B, catalytic subunit of the oligosaccharyltransferase complex): enables, IEA; IBA

GO term: dolichyl-diphosphooligosaccharide-protein glycotransferase activity
Catalysis of the reaction: dolichyl diphosphooligosaccharide + protein L-asparagine = dolichyl diphosphate + a glycoprotein with the oligosaccharide chain attached by glycosylamine linkage to protein L-asparagine.
Identifier: GO:0004579
Synonyms: asparagine N-glycosyltransferase activity; dolichyl-diphosphooligosaccharide-protein glycosyltransferase activity; dolichyl-diphosphooligosaccharide:protein-L-asparagine oligopolysaccharidotransferase activity; dolichyldiphosphooligosaccharide-protein glycosyltransferase activity; dolichyldiphosphooligosaccharide-protein oligosaccharyltransferase activity; dolichyldiphosphoryloligosaccharide-protein oligosaccharyltransferase activity
Parent terms: is a oligosaccharyl transferase activity
